SMYD3 (SET and MYND domain containing 3)
Homo sapiens, ChEA3, GTEx co-expression library

Content: the 300 genes whose expression follows the factor's most closely across GTEx samples

Co-expressed genes (300):
TTLL1 KIF26B ZNF804A PRPS1 KHDC1 SLC6A15 SCN8A EID2B SUMO1 ERCC2 ABHD14A ATP2B1-AS1 B4GALT6 EID2 GRIN2D FOCAD MIR137HG DTD1 CADM3 SLC35B4 BEND6 KLHL22 CDK14 SUMO3 THAP10
BEX3 OLA1 STMN2 ARL6 MPV17 NPM2 TENM3 RGS17 METTL6 DGKI CEP170 ATXN10 FTO BOLA3-DT RAB39B KCNK2 ITFG1 AAK1 TCAF1 NRCAM MAGEE1 MIR181A2HG ATP2B3 NMNAT2 RGS7
TSPAN5 EIPR1 HSDL1 LINC01963 THY1 PRRT3 IPCEF1 KCNH1 CDK5 MYO5A TSLIG3B PPP5D1P MAPK9 GPRASP3 G3BP2 DYNLT2B ZIK1 CLTC RALYL FAM234B TBC1D31 NAV3 SV2A AP4S1 ATP6AP2
CLVS1 KCNIP4 NAT14 DOCK3 WDR7 GNG3 CHM SVOP GLMN FAM66B SCN2B FRMPD4 CNTN6 ACTL6B HIF1A-AS1 ADD2 ZFP82 PAK1 NSF NETO2 KRT222 KBTBD6 NAPB TAOK3 GABRG2
KHDRBS2 MICU1 MSH2 AP2M1 KIAA1549L GNPDA2 GDPD1 SGTB RPGRIP1L FIBP CEP15 UBQLN2 SLC39A10 FDX2 SYT3 GPR176 RTN1 FBXL18 MZT1 LHFPL4 GTF2H5 HECW1 MLLT3 OLFM3 BEX2
KIF3C PFN2 GPRIN1 GDAP1L1 HTR5A NF1 MAP7D2 RNF187 RCOR2 UBE3D PNMA8A YEATS2 SNAP91 NKIRAS1 LINC01111 SEMA4F BRINP1 OCIAD1 TSPYL1 PWAR6 MLLT11 SYP MAGED1 ATP6V1G2 RSRC1
SLC12A5 RIPPLY2 SNHG33 NDFIP1 SULT4A1 NECAP1 FAM241B RAB3A FAM171A2 ATP6V1H SNU13 RIT2 ATP2B1 KCTD8 CTXN2 NDRG3 TMEM240 MYT1L PMS2 NRSN2 NAP1L2 PDXP MEGF8 HPRT1 OPCML
CELF4 PABPC1L2A SLC4A10 CHRNB2 SYT14 C1orf216 CNKSR2 LINC01119 GAL3ST3 RNF170 AASDHPPT R3HDM1 ZMAT3 CALM3 CDH18 PCNX2 ARL3 HACD3 CALM1 SNAP25 CACNA1I INA FAM216A TRIM37 CYFIP2
GABRB2 EFR3A RMND1 FSD1 AMPH SPIN2A PABPC1L2B TMCC1-DT SPOCK1 SUGT1P3 ATP6V1A COPS7A DPP6 MOAP1 RCN2 TAGLN3 HTR5A-AS1 SRR DNM1L FRRS1L BEX5 GABRA1 SH3GL2 INPP4A DNM1
SNAP25-AS1 CCDC184 ANKRD34C-AS1 ATP6V1C1 PRKCZ SDHAF4 ZMAT4 SLC9A7 FAM167A TRIM46 SCAI EXTL2 GNPDA1 CALHM1 MBLAC1 ACYP1 NABP2 PTPN4 TMEM59L CDK5R1 AP3M2 BBS7 CEND1 DYNC1H1 STX1B
GRIA1 CPNE7 GDAP1 KCND2 ZFP69B MME LINC00595 IPO9 SCAMP5 PAK5 STMN3 SYNGR3 LY6S-AS1 HPCAL4 FAM50B SLC30A9 PPME1 KIF3A BSN PKM IGF2BP3 SYNJ1 GABBR2 CSMD2 FRMPD3
GPR158 USP22 SYT1 VMA21 SHISA9 SMIM18 FOXRED2 DLGAP1 FAM120A2P MLST8 TMEM184C ACOT7 FAM218A C12orf43 MAGEE2 BAG4 RNF41 TERF2IP NAP1L5 SPOCK2 GNB5 AARS1 GLRB AGAP2 TSPYL4
